microRNA set: regulation of establishment of protein localization (GO:0070201)
Species: Homo sapiens
Database: miEAA, GO Annotations indirect mature

microRNAs (24):
hsa-miR-339-5p hsa-miR-6890-5p hsa-miR-503-5p hsa-miR-193b-5p hsa-miR-4781-3p hsa-miR-4701-5p hsa-miR-3170 hsa-miR-3663-5p hsa-miR-548s hsa-miR-411-5p hsa-miR-3187-3p hsa-miR-4716-5p hsa-miR-197-3p hsa-miR-4494 hsa-miR-484 hsa-miR-16-5p hsa-miR-4463 hsa-miR-335-5p hsa-miR-877-3p hsa-miR-4435 hsa-miR-6832-5p hsa-miR-588 hsa-miR-6855-5p hsa-miR-26b-5p
